# SRPK3 (SRSF protein kinase 3)

Organism: Homo sapiens
Source: KEA3, GTEx.coexp library
Content: genes co-expressed with the kinase across GTEx samples

Co-expressed genes (300):
KCNA7 MRPS7 ART1 ASB18 LRRC38 MB PKIA PTP4A3 TCAP LBX1 PPP2R3A SMPX ASB11 PPP1R3A CEP85 CACNA2D1 PITX3 MYBPC1 RBM24 ANKRD23 DCAF6 MIEF2 FBP2 TMEM143 TXLNB
CHRNA10 UQCRFS1 SEMA6C GYS1 MYOZ1 SCN4A TMEM38A MSS51 SLC25A12 EIF2B3 SRL VGLL2 TRPT1 MYL1 KBTBD13 DUSP28 AMPD1 HSPB2 CUTC RAB12 UTP11 LRRC2 KBTBD12 TRIM72 PDLIM5
LINGO4 SGCG NEB ART3 ZNF106 CHRNB1 MAFA SLC25A34 RAD23A CFL2 ADSS1 HJV MYOT TRIM54 LRRC47 MAPK12 DPF3 SH3BGR RPUSD4 PGPEP1L PACSIN3 LRRC39 MYO18B STRIT1 PGM1
SPAG7 SYPL2 SMYD1 PCBD2 COQ7 CAND2 TPM3 LRRC30 TOB1-AS1 UBAC1 CASQ1 MYPN PLCD4 PHYH C19orf47 NDUFB9 CA3 MRPS9 ASB15 COPS4 COX7A1 SPTB SMTNL2 IDI2 LMOD2
SCHIP1 KLHL41 CACNG1 COQ8A NDUFV3 FYCO1 SYNPO2L DNASE1L1 VWA8 DCUN1D2 CHCHD3 ENAM EYA4 CAP2 MDH2 CAVIN4 OBSCN C10orf71 ADSL ALPK3 KLHL33 ASB2 HSPB6 RYR1 ANO5
PEBP4 NT5C1A DUSP29 TMEM182 CYB5R1 PPP2R3B USP13 NIPSNAP2 PHTF2 KLHL40 FKBP3 PROB1 CACNB1 COQ10A MYO18A VDAC3 DHRS7C CDNF LINC02308 PRKAG3 ACTN2 HYAL4 POPDC1-AS1 MIR1-1HG RGS9BP
MTLN PRSS56 FSD2 CUL5 LINC01479 MACROD1 ENDOG UNC45B SMCO1 PLPP7 RNF123 SLC25A11 NDUFA7 AAMDC RTN2 STAC3 NDUFB10 MYOM3 ASB16 CMYA5 RPP14 DUSP26 PRKCQ TTN SMTNL1
RRAGD CLIC5 LDB3 KLHL34 NDUFS4 JSRP1 SIX1 MNAT1 ANKRD39 NDUFS7 ATP1B4 MYOM2 MIR133A1HG LINC01091 FEM1A SOX9-AS1 FBXO40 CKM RAPSN SLC29A2 ACTN3 RPL3L PYGM FUNDC2 CACNG6
TNNI2 MYH7 PDE4DIP CAV3 MYF5 NDUFB11 JPH1 COQ3 FITM1 PRKAA2 AK1 LSMEM2 TNNT1 BTBD1 VHRT GOT2 SUCLA2 PTGES3L NRAP POPDC3 TCEA3 UBE2D4 DTWD2 UQCC1 DUSP13B
FGF6 PFKM TRDN PDHX RNFT1-DT MYADML2 MYL11 NIPSNAP3B DGCR6 ASB14 NDUFC1 STYXL2 SAMM50 MAPDA TNNC1 PRECSIT ACTA1 PERM1 CAPN3 TAF12-DT SLC36A2 LRRC20 TNNI1 XIRP2 MYLK2
MYL6B KCNJ11 AGL TNNT3 SLN GAMT UBR3 APOBEC2 CACNA1S ZNF784 LRRC14B TNNC2 FXR1 PRADC1 PDLIM3 ALKBH5 TGFB2-AS1 COX6A2 MYOM1 ASB8 CIROZ PRKN YIPF7 MRPL15 FHL3
TAL2 CLCN1 EEF1A2 TMEM38B FNDC5 ASB10 CCDC43 P2RX6 ATP2A1 TMOD4 ANK1 PHKG1 SGCA RPP25L PLA2G4C ZYG11B MYOZ3 MAMSTR LMOD3 ENO3 XPO4 CCDC28B ASB12 SLCO5A1 MYBPC2
